# enteric smooth muscle cell differentiation

Organism: Bos taurus
Source: Gene Ontology annotations
Aspect: biological process
Evidence codes: IEA electronic annotation

The process in which a relatively unspecialized cell acquires specialized features of a smooth muscle cell of the intestine.

Genes annotated directly (1):
- EDNRB (endothelin receptor type B): involved in, IEA

Identifier: GO:0035645
Synonyms: intestinal smooth muscle cell differentiation
Parent terms: is a smooth muscle cell differentiation; part of digestive tract development
